Organism: Homo sapiens
Source: TFLink, small- and large-scale evidence

Targets (36):
- SNAI1 (snail family transcriptional repressor 1)
- GEMIN7 (gem nuclear organelle associated protein 7)
- COX20 (cytochrome c oxidase assembly factor COX20)
- NUDCD3 (NudC domain containing 3)
- MZT2A (mitotic spindle organizing protein 2A)
- PCBP1 (poly(rC) binding protein 1)
- MAZ (MYC associated zinc finger protein)
- KMT5B (lysine methyltransferase 5B)
- AGBL5 (AGBL carboxypeptidase 5)
- MLEC (malectin)
- ARHGDIA (Rho GDP dissociation inhibitor alpha)
- CALM2 (calmodulin 2)
- ILF2 (interleukin enhancer binding factor 2)
- KCTD5 (potassium channel tetramerization domain containing 5)
- DGKQ (diacylglycerol kinase theta)
- DPY19L4 (dpy-19 like 4)
- ZNF839 (zinc finger protein 839)
- CALM3 (calmodulin 3)
- NOP58 (NOP58 ribonucleoprotein)
- CPPED1 (calcineurin like phosphoesterase domain containing 1)
- PRRC2A (proline rich coiled-coil 2A)
- CCDC97 (coiled-coil domain containing 97)
- IDUA (alpha-L-iduronidase)
- TRIM47 (tripartite motif containing 47)
- TMX4 (thioredoxin related transmembrane protein 4)
- MARK4 (microtubule affinity regulating kinase 4)
- CALM1 (calmodulin 1)
- MCRIP2 (MAPK regulated corepressor interacting protein 2)
- H2BC5 (H2B clustered histone 5)
- IPO4 (importin 4)
- DHRS2 (dehydrogenase/reductase 2)
- ENPP3 (ectonucleotide pyrophosphatase/phosphodiesterase 3)
- RALY (RALY heterogeneous nuclear ribonucleoprotein)
- CHMP6 (charged multivesicular body protein 6)
- MED23 (mediator complex subunit 23)
- METTL26 (methyltransferase like 26)

Transcription factor: RUVBL2 (RuvB like AAA ATPase 2)
